# PMC8168470-Table 5.xlsx-Casp-4 GSDMS down-GSE20366-interstin

Organism: Homo sapiens
Source: Enrichr library Rummagene signatures
Set type: gene sets mined from supplementary tables of open-access papers
Resource: https://rummagene.com/

Labelled down (12):
ACTN1, BLM, CASP1, EVL, GOLM1, LAIR1, LAIR2, PMM2, PRDX6, PYGL, RBMX, SCRN3

Study: PMC8168470, GSE20366
